# VPS13A

Organism: Homo sapiens
Source: miEAA, NPInter mature

microRNAs (60):
- hsa-miR-372-3p
- hsa-miR-527
- hsa-miR-212-3p
- hsa-miR-302a-3p
- hsa-miR-802
- hsa-miR-767-3p
- hsa-miR-181c-3p
- hsa-miR-520d-5p
- hsa-miR-586
- hsa-miR-181a-3p
- hsa-miR-181b-5p
- hsa-miR-302d-3p
- hsa-miR-20b-3p
- hsa-miR-93-3p
- hsa-miR-154-3p
- hsa-miR-130b-3p
- hsa-miR-301b-3p
- hsa-miR-130a-3p
- hsa-miR-19a-3p
- hsa-miR-105-3p
- hsa-miR-33b-3p
- hsa-miR-223-3p
- hsa-miR-1910-5p
- hsa-miR-27a-3p
- hsa-miR-520b-3p
- hsa-miR-373-3p
- hsa-miR-18a-3p
- hsa-miR-519d-3p
- hsa-miR-27b-3p
- hsa-miR-454-3p
- hsa-miR-520a-5p
- hsa-miR-485-3p
- hsa-miR-3139
- hsa-miR-15b-5p
- hsa-miR-181d-5p
- hsa-miR-200a-5p
- hsa-miR-526b-3p
- hsa-miR-152-3p
- hsa-miR-764
- hsa-miR-33a-3p
- hsa-miR-301a-3p
- hsa-miR-518a-3p
- hsa-miR-19b-1-5p
- hsa-miR-545-3p
- hsa-miR-455-3p
- hsa-miR-106b-3p
- hsa-miR-132-3p
- hsa-miR-487a-3p
- hsa-miR-18b-3p
- hsa-miR-4262
- hsa-miR-520e-3p
- hsa-miR-3156-5p
- hsa-miR-141-3p
- hsa-miR-664a-3p
- hsa-miR-302e
- hsa-miR-3666
- hsa-miR-106a-3p
- hsa-miR-4295
- hsa-miR-302b-3p
- hsa-miR-520c-3p
